Phenotype: Ulnar deviation of the 2nd finger
Species: Homo sapiens
Database: Human Phenotype Ontology gene annotations
Description: Displacement of the 2nd (index) finger towards the ulnar side.
Identifier: HP:0009464
Synonyms: Medially deviated index finger; Second finger ulnar deviation; Ulnar angulation of the index finger; Ulnar deviation of index fingers
Parent terms: is a Ulnar deviation of finger; is a Deviation of the 2nd finger

Genes with this phenotype in their diseases (9):
- ANKRD11 (ankyrin repeat domain 11): KBG syndrome (OMIM:148050, 2/7)
- BMP2 (bone morphogenetic protein 2): brachydactyly type A2 (OMIM:112600)
- BMPR1B (bone morphogenetic protein receptor type 1B): brachydactyly type A2 (OMIM:112600)
- GDF5 (growth differentiation factor 5): brachydactyly type A2 (OMIM:112600); brachydactyly type C (OMIM:113100, 2/3)
- HOXA13 (homeobox A13): hand-foot-genital syndrome (OMIM:140000)
- HOXD13 (homeobox D13): syndactyly type 5 (OMIM:186300, 12/13)
- PTRH2 (peptidyl-tRNA hydrolase 2): neurologic, endocrine, and pancreatic disease, multisystem, infantile-onset 1 (OMIM:616263, 1/2); Infantile multisystem neurologic-endocrine-pancreatic disease (ORPHA:456312, occasional)
- TGDS (TDP-glucose 4,6-dehydratase): Catel-Manzke syndrome (OMIM:616145)
- TOP2B (DNA topoisomerase II beta): B-cell immunodeficiency, distal limb anomalies, and urogenital malformations (OMIM:609296, 1/1)
